# EIF1AX

Organism: Homo sapiens
Source: miEAA, NPInter mature

microRNAs (20):
- hsa-miR-10b-3p
- hsa-miR-1224-3p
- hsa-miR-124-3p
- hsa-miR-1284
- hsa-miR-192-3p
- hsa-miR-215-5p
- hsa-miR-224-3p
- hsa-miR-27a-3p
- hsa-miR-29b-2-5p
- hsa-miR-3134
- hsa-miR-3144-3p
- hsa-miR-3158-3p
- hsa-miR-3159
- hsa-miR-345-5p
- hsa-miR-376c-3p
- hsa-miR-4330
- hsa-miR-548d-3p
- hsa-miR-576-3p
- hsa-miR-655-3p
- hsa-miR-660-5p
